Gene set: TCF3 (part 4 of 4)
Species: Homo sapiens
Database: Harmonizome dataset ENCODE Transcription Factor Targets
Description: transcription factor 3. This gene encodes a member of the E protein (class I) family of helix-loop-helix transcription factors. E proteins activate transcription by binding to regulatory E-box sequences on target genes as heterodimers or homodimers, and are inhibited by heterodimerization with inhibitor of DNA-binding (class IV) helix-loop-helix proteins. E proteins play a critical role in lymphopoiesis, and the encoded protein is required for B and T lymphocyte development. Deletion of this gene or diminished activity of the encoded protein may play a role in lymphoid malignancies. This gene is also involved in several chromosomal translocations that are associated with lymphoid malignancies including pre-B-cell acute lymphoblastic leukemia (t(1;19), with PBX1), childhood leukemia (t(19;19), with TFPT) and acute leukemia (t(12;19), with ZNF384). Alternatively spliced transcript variants encoding multiple isoforms have been observed for this gene, and a pseudogene of this gene is located on the short arm of chromosome 9. [provided by RefSeq, Sep 2011] (NCBI Entrez Gene Database, 6929)
Link: http://www.ncbi.nlm.nih.gov/gene/6929
Set type: transcription factor
Association: target gene-transcription factor associations by binding of transcription factor near transcription start site of gene
Measurement: transcription factor DNA-binding by ChIP-seq

Genes, continued:
SIL1, SIMC1, SIN3A, SIN3B, SINHCAF, SIPA1, SIRAL1, SIRAL2, SIRT1, SIRT2, SIRT3, SIRT5, SIRT6, SIRT7, SIT1, SIVA1, SIX5, SKA1, SKA3, SKAP1, SKAP2, SKI, SKIC3, SKIC8, SKIL,
SKP1, SLAIN1, SLAIN2, SLAMF1, SLAMF7, SLBP, SLC10A3, SLC10A7, SLC11A2, SLC12A2, SLC12A4, SLC12A6, SLC12A8, SLC12A9, SLC14A1, SLC15A4, SLC16A1, SLC16A10, SLC16A11, SLC16A13, SLC16A14, SLC16A3, SLC16A6, SLC16A9, SLC17A4,
SLC17A5, SLC17A7, SLC17A9, SLC18B1, SLC19A1, SLC19A2, SLC1A1, SLC1A4, SLC1A5, SLC20A1, SLC20A2, SLC22A23, SLC22A4, SLC22A5, SLC23A2, SLC25A1, SLC25A10, SLC25A11, SLC25A12, SLC25A13, SLC25A15, SLC25A16, SLC25A19, SLC25A20, SLC25A22,
SLC25A23, SLC25A24, SLC25A25, SLC25A28, SLC25A29, SLC25A3, SLC25A30, SLC25A32, SLC25A33, SLC25A36, SLC25A37, SLC25A38, SLC25A39, SLC25A4, SLC25A40, SLC25A42, SLC25A43, SLC25A45, SLC25A46, SLC25A5, SLC25A5-AS1, SLC25A51, SLC25A6, SLC26A11, SLC26A2,
SLC26A6, SLC27A2, SLC27A3, SLC27A4, SLC27A5, SLC29A1, SLC29A3, SLC2A1, SLC2A13, SLC2A3, SLC2A4, SLC2A4RG, SLC2A5, SLC2A6, SLC2A8, SLC30A1, SLC30A3, SLC30A5, SLC30A6, SLC30A7, SLC31A2, SLC32A1, SLC33A1, SLC33A2, SLC35A1,
SLC35A2, SLC35A3, SLC35A4, SLC35A5, SLC35B1, SLC35B2, SLC35B3, SLC35C1, SLC35D1, SLC35D4, SLC35E1, SLC35E2A, SLC35E2B, SLC35E4, SLC35F2, SLC35F5, SLC35F6, SLC35G1, SLC35G3, SLC35G6, SLC35H1, SLC36A1, SLC36A4, SLC37A2, SLC37A3,
SLC37A4, SLC38A1, SLC38A10, SLC38A12, SLC38A2, SLC38A9, SLC39A1, SLC39A10, SLC39A11, SLC39A13, SLC39A14, SLC39A3, SLC39A6, SLC39A8, SLC39A9, SLC3A2, SLC43A1, SLC43A2, SLC43A3, SLC44A1, SLC44A2, SLC44A4, SLC46A1, SLC46A3, SLC47A1,
SLC48A1, SLC49A4, SLC4A2, SLC4A7, SLC50A1, SLC52A2, SLC5A3, SLC5A5, SLC5A6, SLC60A2, SLC61A1, SLC66A1, SLC66A2, SLC66A3, SLC67A1, SLC67A1-AS, SLC68A1, SLC6A12, SLC6A6, SLC6A9, SLC71A1, SLC71A2, SLC71A3P, SLC75A1, SLC7A1,
SLC7A11, SLC7A5, SLC7A5P1, SLC7A5P2, SLC7A6, SLC7A6OS, SLC8A3, SLC8B1, SLC9A1, SLC9A2, SLC9A3-OT1, SLC9A5, SLC9A7, SLC9A8, SLC9A9, SLC9B1, SLC9B2, SLC9D1, SLCO4A1, SLCO4C1, SLCO5A1, SLF2, SLFN11, SLFN13, SLFN5,
SLIRP, SLIRP-OT1, SLK, SLMAP, SLMO2-ATP5E, SLTM, SLX1A, SLX1A-SULT1A3, SLX1B, SLX1B-SULT1A4, SLX4, SLX4IP, SLX9, SMA4, SMAD2, SMAD3, SMAD4, SMAD5, SMAD7, SMAGP, SMAP1, SMAP2, SMARCA2, SMARCA4, SMARCA5,
SMARCAD1, SMARCB1, SMARCC1, SMARCC2, SMARCD2, SMARCD3, SMC1A, SMC2, SMC3, SMC4, SMC5, SMCHD1, SMDT1, SMG1, SMG5, SMG6, SMG7, SMG7-AS1, SMG9, SMIM11, SMIM12, SMIM13, SMIM14, SMIM15, SMIM19,
SMIM20, SMIM26, SMIM29, SMIM5, SMIM7, SMIM8, SMN1, SMN2, SMOC2, SMPD1, SMPD2, SMPD4, SMS, SMTN, SMURF1, SMURF2, SMYD2, SMYD3, SMYD4, SMYD5, SNAI1, SNAI2, SNAI3, SNAP25, SNAP29,
SNAP47, SNAPC2, SNAPC3, SNAPC4, SNAPC5, SNAPIN, SNAR-A12, SNAR-A13, SNAR-B1, SNAR-B2, SNAR-C1, SNAR-C2, SNAR-C3, SNAR-C4, SNAR-C5, SNAR-D, SNAR-G1, SNAR-G2, SND1, SNF8, SNHG1, SNHG10, SNHG11, SNHG12, SNHG15,
SNHG20, SNHG29, SNHG3, SNHG32, SNHG4, SNHG5, SNHG6, SNHG7, SNHG8, SNHG9, SNN, SNORA10, SNORA13, SNORA14B, SNORA16A, SNORA17A, SNORA17B, SNORA21, SNORA24, SNORA26, SNORA3A, SNORA44, SNORA48, SNORA50C, SNORA52,
SNORA57, SNORA6, SNORA61, SNORA64, SNORA67, SNORA68, SNORA70, SNORA71D, SNORA71E, SNORA78, SNORA7A, SNORA80B, SNORA84, SNORA9, SNORD101, SNORD104, SNORD105, SNORD110, SNORD12B, SNORD12C, SNORD15A, SNORD16, SNORD18A, SNORD1C, SNORD2,
SNORD24, SNORD25, SNORD26, SNORD27, SNORD28, SNORD35B, SNORD36B, SNORD42B, SNORD43, SNORD44, SNORD45A, SNORD45C, SNORD46, SNORD48, SNORD49A, SNORD49B, SNORD50A, SNORD50B, SNORD54, SNORD55, SNORD56B, SNORD58A, SNORD58B, SNORD59A, SNORD60,
SNORD61, SNORD65, SNORD68, SNORD74, SNORD75, SNORD76, SNORD77, SNORD83B, SNORD95, SNORD96A, SNRK, SNRNP200, SNRNP25, SNRNP27, SNRNP35, SNRNP40, SNRNP70, SNRPA, SNRPA1, SNRPB, SNRPB2, SNRPD1, SNRPD2, SNRPD3, SNRPE,
SNRPG, SNTB2, SNU13, SNUPN, SNURF, SNW1, SNX1, SNX10, SNX11, SNX14, SNX15, SNX16, SNX17, SNX18, SNX19, SNX2, SNX20, SNX21, SNX22, SNX24, SNX25, SNX29, SNX29P2, SNX3, SNX30,
SNX33, SNX4, SNX5, SNX8, SNX9, SOAT1, SOAT2, SOBP, SOCS1, SOCS2, SOCS3, SOCS4, SOCS5, SOCS6, SOD1, SOD2, SON, SORBS1, SORBS3, SORD, SORL1, SORT1, SOS1, SOS2, SOWAHA,
SOX11, SOX12, SOX30, SOX4, SP1, SP100, SP140, SP140L, SP2, SP3, SP4, SP9, SPACA9, SPAG1, SPAG16, SPAG4, SPAG5, SPAG5-AS1, SPAG7, SPAG8, SPAG9, SPART, SPAST, SPATA1, SPATA2,
SPATA20, SPATA2L, SPATA32, SPATA33, SPATA4, SPATA6, SPATC1, SPATC1L, SPATS2, SPATS2L, SPC24, SPCS1, SPCS2, SPCS3, SPDEF, SPDYE3, SPDYE5, SPDYE6, SPDYE8, SPECC1, SPECC1L, SPEN, SPEN-AS1, SPG11, SPG21,
SPG7, SPHK1, SPHK2, SPI1, SPIB, SPIDR, SPIN1, SPIN2B, SPINDOC, SPINK4, SPINT2, SPIRE1, SPIRE2, SPMIP4, SPN, SPNS1, SPNS2, SPON2, SPOP, SPOPL, SPOUT1, SPPL2A, SPPL2B, SPPL3, SPR,
SPRED1, SPRED2, SPRING1, SPRN, SPRNP1, SPRY1, SPRY2, SPRY4, SPRYD3, SPRYD4, SPRYD7, SPSB1, SPSB2, SPSB3, SPTAN1, SPTB, SPTBN4, SPTBN5, SPTLC1, SPTLC2, SPTSSA, SPTY2D1, SQLE, SQOR, SQSTM1,
SRA1, SRBD1, SRCAP, SRCIN1, SRD5A1, SRD5A3, SREBF1, SREBF2, SREK1, SREK1IP1, SRF, SRGAP1, SRGAP2B, SRGAP3, SRGN, SRL, SRM, SRP19, SRP54, SRP68, SRP9, SRPK1, SRPRA, SRR, SRRD,
SRRM1, SRRM2, SRRM3, SRRT, SRSF1, SRSF10, SRSF11, SRSF2, SRSF3, SRSF4, SRSF5, SRSF6, SRSF7, SRSF8, SRSF9, SRXN1, SS18, SS18L1, SSB, SSBP1, SSBP2, SSBP3, SSBP4, SSH1, SSH2,
SSNA1, SSPN, SSR1, SSR3, SSR4, SSR4P1, SSRP1, SSTR2, SSU72, SSX2IP, ST13, ST14, ST20, ST20-AS1, ST20-MTHFS, ST3GAL2, ST3GAL3, ST3GAL4, ST3GAL5, ST6GAL1, ST6GALNAC4, ST6GALNAC6, ST7, ST7-AS1, ST7-OT4,
ST7L, ST8SIA1, ST8SIA4, ST8SIA5, STAC3, STAG1, STAG2, STAG3L1, STAG3L2, STAG3L3, STAG3L4, STAM, STAM2, STAMBPL1, STAP1, STARD10, STARD13, STARD3, STARD4, STARD7, STARD9, STAT1, STAT2, STAT3, STAT4,
STAT5A, STAT5B, STAT6, STAU1, STAU2, STC2, STEAP1, STEAP1B, STEAP3, STIL, STIM1, STIM2, STIMATE, STIMATE-MUSTN1, STIP1, STK10, STK11, STK11IP, STK16, STK17A, STK17B, STK24, STK25, STK26, STK3,
STK33, STK35, STK36, STK38, STK38L, STK4, STK40, STKLD1, STMN1, STMN3, STMP1, STN1, STOM, STOML1, STOML2, STON2, STOX1, STPG1, STRA13, STRADA, STRADB, STRAP, STRBP, STRN, STRN3,
STT3A, STT3B, STUB1, STUM, STX10, STX11, STX16, STX16-NPEPL1, STX17, STX18, STX4, STX6, STX7, STX8, STXBP2, STXBP3, STXBP4, STXBP5, STXBP6, STYX, STYXL1, SUB1, SUCLA2, SUCLG2, SUCO,
SUDS3, SUGCT, SUGP1, SUGP2, SUGT1, SUGT1P3, SULF1, SULT2B1, SUMF1, SUMF2, SUMO2, SUMO3, SUN1, SUN2, SUPT16H, SUPT20H, SUPT3H, SUPT4H1, SUPT5H, SUPV3L1, SURF1, SURF2, SURF4, SURF6, SUSD1,
SUSD3, SUSD6, SUV39H2, SUZ12, SUZ12P1, SV2B, SVIP, SVOP, SWAP70, SWI5, SWSAP1, SYAP1, SYCE1, SYCE2, SYCE3, SYCP2, SYDE2, SYF2, SYK, SYMPK, SYN1, SYNC, SYNCRIP, SYNE2, SYNE3,
SYNGAP1, SYNGR2, SYNJ1, SYNJ2, SYNM, SYNPO2L, SYNRG, SYP, SYPL1, SYS1, SYS1-DBNDD2, SYT12, SYT17, SYT3, SYT5, SYT7, SYT8, SYTL1, SYTL3, SYVN1, SZRD1, SZT2, TAB1, TAB2, TAB3,
TAC4, TACC3, TACO1, TACR1, TACSTD2, TADA1, TADA2A, TADA2B, TADA3, TAF1, TAF10, TAF11, TAF12, TAF13, TAF15, TAF1B, TAF1C, TAF1D, TAF2, TAF3, TAF4, TAF4B, TAF5, TAF5L, TAF6,
TAF6L, TAF7, TAF8, TAF9, TAF9B, TAFAZZIN, TAGAP, TAGLN2, TALDO1, TANC1, TANC2, TANGO2, TANGO6, TAOK1, TAOK3, TAPBPL, TAPT1, TARBP1, TARBP2, TARDBP, TARS1, TARS2, TARS3, TAS1R1, TAS1R3,
TASOR, TASOR2, TASP1, TATDN1, TATDN2, TATDN3, TAX1BP1, TAX1BP3, TBC1D1, TBC1D10B, TBC1D10C, TBC1D12, TBC1D13, TBC1D14, TBC1D15, TBC1D17, TBC1D2, TBC1D20, TBC1D22A, TBC1D22B, TBC1D24, TBC1D25, TBC1D2B, TBC1D3, TBC1D30,
TBC1D31, TBC1D32, TBC1D3B, TBC1D3C, TBC1D3F, TBC1D3H, TBC1D3P1-DHX40P1, TBC1D3P2, TBC1D4, TBC1D5, TBC1D7, TBC1D8, TBC1D9B, TBCA, TBCB, TBCC, TBCCD1, TBCD, TBCEL, TBK1, TBL1X, TBL1XR1, TBL2, TBL3, TBP,
TBPL1, TBX1, TBX19, TBX21, TBX6, TBXA2R, TBXAS1, TCAF2, TCAIM, TCEA1, TCEA2, TCEAL1, TCERG1, TCF12, TCF25, TCF3, TCF7, TCFL5, TCHP, TCIRG1, TCL1A, TCN2, TCOF1, TCP1, TCP10L,
TCP11L1, TCTA, TCTN1, TCTN3, TDG, TDP1, TDP2, TDRD3, TDRD7, TDRKH, TEAD1, TEAD3, TEAD4, TEC, TECPR1, TECPR2, TECR, TEDC1, TEFM, TEKT4P2, TELO2, TEN1, TEN1-CDK3, TENT4A, TENT4B,
TENT5B, TEP1, TEPSIN, TERC, TERF1, TERF2, TERF2IP, TERT, TES, TESC, TESK2, TET2, TET3, TEX10, TEX14, TEX19, TEX2, TEX22, TEX261, TEX264, TEX30, TEX9, TFAM, TFAP2A, TFAP4,
TFB1M, TFB2M, TFDP1, TFDP2, TFDP3, TFEB, TFG, TFRC, TGDS, TGFB1, TGFB2, TGFB3, TGFBR1, TGFBR2, TGFBRAP1, TGIF1, TGIF2, TGIF2-RAB5IF, TGM2, TGOLN2, TGS1, THADA, THAP1, THAP12, THAP2,
THAP3, THAP4, THAP5, THAP6, THAP7, THAP7-AS1, THAP8, THAP9, THBS1, THBS3, THEM4, THEM6, THEMIS2, THNSL1, THOC1, THOC3, THOC5, THOC6, THOC7, THOP1, THPO, THRAP3, THSD1P1, THUMPD1, THUMPD2,
THUMPD3, THYN1, TIAL1, TIAM1, TICAM1, TICAM2, TIFA, TIGAR, TIGD1, TIGD2, TIGD3, TIGD4, TIGD5, TIGD6, TIGD7, TIMCC, TIMELESS, TIMM13, TIMM17A, TIMM22, TIMM23, TIMM29, TIMM44, TIMM50, TIMM8B,
TIMM9, TIMMDC1, TIMP1, TIMP2, TINF2, TIPARP, TIPARP-AS1, TIPIN, TIRAP, TJAP1, TJP2, TK1, TK2, TKFC, TKT, TLCD1, TLCD3A, TLE1, TLE2, TLE3, TLE4, TLE5, TLE6, TLK1, TLK2,
TLL2, TLN1, TLNRD1, TLR1, TLR10, TLR5, TLR9, TLX2, TM2D1, TM2D2, TM2D3, TM6SF1, TM7SF2, TM7SF3, TM9SF1, TM9SF2, TM9SF3, TMA16, TMA7, TMBIM1, TMBIM4, TMBIM6, TMC6, TMC8, TMCC1,
TMCC2, TMCC3, TMCO4, TMED1, TMED10, TMED2, TMED3, TMED4, TMED5, TMED8, TMED9, TMEM101, TMEM102, TMEM105, TMEM106B, TMEM106C, TMEM109, TMEM116, TMEM117, TMEM119, TMEM120B, TMEM121B, TMEM123, TMEM126A, TMEM127,
TMEM128, TMEM129, TMEM131, TMEM131L, TMEM132A, TMEM134, TMEM135, TMEM138, TMEM141, TMEM147, TMEM14A, TMEM14B, TMEM14C, TMEM150A, TMEM156, TMEM164, TMEM165, TMEM167A, TMEM167B, TMEM168, TMEM169, TMEM170A, TMEM170B, TMEM175, TMEM177,
TMEM179B, TMEM18, TMEM183A, TMEM183BP, TMEM184A, TMEM184B, TMEM184C, TMEM185B, TMEM186, TMEM187, TMEM191A, TMEM191B, TMEM191C, TMEM192, TMEM198, TMEM198B, TMEM200A, TMEM201, TMEM203, TMEM205, TMEM209, TMEM214, TMEM216, TMEM217, TMEM222,
TMEM223, TMEM229B, TMEM230, TMEM237, TMEM238, TMEM242, TMEM243, TMEM245, TMEM248, TMEM25, TMEM250, TMEM255A, TMEM256, TMEM256-PLSCR3, TMEM259, TMEM260, TMEM263, TMEM267, TMEM268, TMEM277P, TMEM35B, TMEM38A, TMEM39A, TMEM39B, TMEM40,
TMEM41A, TMEM41B, TMEM42, TMEM43, TMEM44, TMEM45A, TMEM50A, TMEM50B, TMEM51, TMEM51-AS1, TMEM52, TMEM53, TMEM60, TMEM62, TMEM63A, TMEM63C, TMEM64, TMEM65, TMEM68, TMEM69, TMEM70, TMEM72-AS1, TMEM79, TMEM80, TMEM82,
TMEM87B, TMEM88, TMEM95, TMEM97, TMEM9B, TMOD1, TMOD2, TMOD3, TMPO, TMPPE, TMSB10, TMSB4X, TMT1A, TMTC2, TMTC4, TMUB1, TMUB2, TMX4, TNC, TNFAIP1, TNFAIP3, TNFAIP8, TNFRSF10B, TNFRSF10C, TNFRSF10D,
TNFRSF11A, TNFRSF12A, TNFRSF13B, TNFRSF13C, TNFRSF14, TNFRSF17, TNFRSF1B, TNFRSF21, TNFRSF4, TNFRSF6B, TNFRSF8, TNFSF12, TNFSF12-TNFSF13, TNFSF13, TNFSF13B, TNFSF14, TNFSF15, TNFSF9, TNIK, TNIP1, TNIP2, TNK2, TNKS, TNKS2, TNNC1,
TNNI2, TNNT1, TNNT2, TNNT3, TNPO1, TNPO3, TNRC6A, TNRC6B, TNRC6C, TNS2, TOB1, TOB2, TOE1, TOGARAM1, TOLLIP, TOM1, TOM1L1, TOMM20, TOMM20L, TOMM22, TOMM40, TOMM5, TOMM6, TOMM70, TONSL,
TOP1, TOP2A, TOP3B, TOP6BL, TOPBP1, TOR1A, TOR1AIP1, TOR1B, TOR2A, TOR3A, TOR4A, TOX4, TP53, TP53BP2, TP53I13, TP53I3, TP53INP1, TP53INP2, TP53RK, TP53TG1, TP73, TPCN1, TPCN2, TPD52, TPD52L1,
TPD52L2, TPGS1, TPGS2, TPH2, TPI1, TPI1P2, TPK1, TPM2, TPM4, TPMT, TPP2, TPPP3, TPR, TPRA1, TPRG1L, TPRKB, TPRN, TPST1, TPST2, TPT1, TPTE2P1, TPTE2P6, TPTEP1, TRA2A, TRA2B,
TRABD, TRADD, TRAF1, TRAF2, TRAF3, TRAF3IP2-AS1, TRAF3IP3, TRAF4, TRAF6, TRAF7, TRAFD1, TRAK2, TRAM1, TRAM2, TRANK1, TRAP1, TRAPPC1, TRAPPC10, TRAPPC11, TRAPPC12, TRAPPC14, TRAPPC2, TRAPPC2L, TRAPPC3, TRAPPC4,
TRAPPC5, TRAPPC6A, TRAPPC6B, TRAPPC8, TRAPPC9, TRDMT1, TREML2, TREML3P, TRERF1, TREX1, TRIAP1, TRIB1, TRIB2, TRIB3, TRIM13, TRIM14, TRIM16, TRIM2, TRIM22, TRIM24, TRIM25, TRIM27, TRIM28, TRIM32, TRIM33,
TRIM35, TRIM37, TRIM38, TRIM4, TRIM41, TRIM44, TRIM46, TRIM47, TRIM50, TRIM52, TRIM55, TRIM56, TRIM59, TRIM62, TRIM65, TRIM7, TRIM72, TRIM73, TRIM74, TRIM8, TRIM9, TRIO, TRIP10, TRIP11, TRIP12,
TRIP13, TRIP4, TRIP6, TRIQK, TRIR, TRIT1, TRMO, TRMT1, TRMT10A, TRMT10C, TRMT11, TRMT112, TRMT2A, TRMT44, TRMT6, TRMT61A, TRMT61B, TRMU, TRNAU1AP, TRNT1, TRPA1, TRPC2, TRPC4AP, TRPM2, TRPM4,
TRPM7, TRPT1, TRPV2, TRPV3, TRRAP, TRUB2, TSACC, TSC1, TSC2, TSC22D1, TSC22D2, TSC22D4, TSEN15, TSEN34, TSEN54, TSG101, TSGA10, TSHZ1, TSLIG1, TSLIG2, TSLIG3A, TSLIG3B, TSLIG3C, TSN, TSNARE1,
TSNAX, TSNAX-DISC1, TSNAXIP1, TSPAN12, TSPAN17, TSPAN3, TSPAN33, TSPAN4, TSPAN5, TSPOAP1, TSPYL1, TSPYL2, TSPYL5, TSR1, TSR3, TSSC4, TSSK6, TST, TSTD1, TSTD2, TTBK2, TTC12, TTC13, TTC14, TTC16,
TTC17, TTC19, TTC21A, TTC21B, TTC22, TTC23L, TTC27, TTC28, TTC28-AS1, TTC3, TTC31, TTC32, TTC38, TTC39A, TTC39B, TTC39C, TTC4, TTC41P, TTC7A, TTC9, TTC9C, TTF2, TTI2, TTLL1, TTLL12,
TTLL3, TTLL4, TTLL7, TTN, TTPAL, TTYH1, TTYH2, TTYH3, TUBA1A, TUBA1B, TUBA1C, TUBA4A, TUBA4B, TUBA8, TUBB2A, TUBB2B, TUBB3, TUBB4A, TUBB4B, TUBB6, TUBBP5, TUBD1, TUBG1, TUBG2, TUBGCP2,
TUBGCP3, TUBGCP4, TUBGCP5, TUBGCP6, TUFM, TUFT1, TUG1, TULP4, TUSC1, TUSC2, TUT1, TUT4, TUT7, TVP23B, TVP23C, TVP23C-CDRT4, TWF1, TWF2, TWNK, TWSG1, TXLNA, TXLNB, TXLNG, TXN, TXN2,
TXNDC11, TXNDC12, TXNDC15, TXNDC16, TXNDC17, TXNDC5, TXNDC9, TXNL1, TXNL4A, TXNRD1, TXNRD2, TYK2, TYMP, TYMS, TYMSOS, TYROBP, TYSND1, TYW1, TYW1B, TYW3, TYW5, U2AF1, U2AF2, U2SURP, UACA,
UAP1, UAP1L1, UBA1, UBA2, UBA3, UBA52, UBA6, UBA7, UBAC1, UBAC2, UBAC2-AS1, UBALD1, UBALD2, UBAP2, UBAP2L, UBB, UBC, UBE2A, UBE2B, UBE2C, UBE2D1, UBE2D2, UBE2D3, UBE2D4, UBE2E1,
UBE2E2, UBE2E3, UBE2F, UBE2F-SCLY, UBE2G1, UBE2G2, UBE2H, UBE2I, UBE2J1, UBE2J2, UBE2K, UBE2L3, UBE2M, UBE2N, UBE2Q1, UBE2Q2, UBE2Q2P1, UBE2Q2P2, UBE2R2, UBE2S, UBE2V1, UBE2V2, UBE2W, UBE2Z, UBE3A,
UBE3B, UBE3C, UBE3D, UBE4A, UBE4B, UBFD1, UBIAD1, UBL3, UBL5, UBL7, UBLCP1, UBN1, UBN2, UBOX5, UBP1, UBQLN1, UBQLN2, UBQLN4, UBR1, UBR2, UBR4, UBR5, UBTD1, UBTD2, UBTF,
UBXN1, UBXN11, UBXN2A, UBXN2B, UBXN4, UBXN6, UBXN8, UCHL1, UCHL3, UCHL5, UCK1, UCK2, UCKL1, UCP2, UFC1, UFD1, UFL1, UFSP1, UFSP2, UGCG, UGDH, UGGT1, UGGT2, UGP2, UHMK1,
UHRF1, UHRF2, UIMC1, ULK1, ULK2, ULK3, ULK4P1, ULK4P2, ULK4P3, UMODL1, UMODL1-AS1, UMPS, UNC119, UNC13D, UNC45A, UNC45B, UNC50, UNC5B, UNC79, UNC93B1, UNK, UNKL, UPF1, UPF2, UPF3A,
UPK3BL1, UPP1, UQCC3, UQCC5, UQCC6, UQCRC1, UQCRC2, UQCRFS1, UQCRH, UQCRQ, URB1, URB1-DT, URB2, URGCP, URGCP-MRPS24, URM1, UROD, UROS, USB1, USE1, USF1, USF2, USF3, USO1, USP1,
USP10, USP11, USP12, USP13, USP14, USP15, USP16, USP18, USP19, USP2, USP20, USP21, USP22, USP24, USP25, USP27X, USP28, USP3, USP30, USP31, USP32, USP33, USP34, USP35, USP36,
USP37, USP38, USP39, USP4, USP42, USP43, USP45, USP46, USP47, USP48, USP5, USP53, USP6NL, USP7, USP8, USP9X, USPL1, UTP14A, UTP14C, UTP15, UTP18, UTP23, UTP25, UTP4, UTS2B,
UVRAG, UVSSA, UXS1, VAMP1, VAMP2, VAMP3, VAMP4, VAMP5, VANGL1, VANGL2, VAPA, VAPB, VARS1, VASH1, VASP, VAV1, VAV2, VAV3, VCF1, VCL, VCP, VCPIP1, VCPKMT, VCX, VCX3A,
VCX3B, VDAC1, VDAC2, VDAC3, VDR, VEGFA, VEGFB, VEZF1, VEZT, VGF, VGLL3, VGLL4, VHL, VILL, VIM, VIPR1, VIRMA, VKORC1, VKORC1L1, VMA12, VMA21, VMA22, VMAC, VMP1, VOPP1,
VPREB3, VPS13B, VPS13C, VPS13D, VPS16, VPS18, VPS26A, VPS26B, VPS26C, VPS28, VPS29, VPS33A, VPS33B, VPS35, VPS35L, VPS36, VPS37A, VPS37B, VPS37C, VPS37D, VPS45, VPS4A, VPS4B, VPS53, VPS54,
VPS72, VPS9D1, VRK1, VRK2, VRK3, VSIG10L, VSIR, VSTM2L, VTA1, VTI1A, VTI1B, VTRNA1-1, VTRNA2-1, VWA1, VWA2, VWA5A, VWA5B2, VWA8, VWC2, VWCE, WAC, WAPL, WARS1, WARS2, WASF2,
WASH2P, WASH3P, WASH5P, WASH7P, WASHC1, WASHC2A, WASHC2C, WASHC3, WASHC4, WASHC5, WASL, WBP1, WBP2, WBP2NL, WBP4, WDFY1, WDFY2, WDFY4, WDHD1, WDR1, WDR11, WDR12, WDR18, WDR20, WDR25,
WDR26, WDR27, WDR3, WDR31, WDR33, WDR35, WDR36, WDR37, WDR38, WDR4, WDR41, WDR43, WDR45B, WDR47, WDR48, WDR5, WDR53, WDR54, WDR55, WDR5B, WDR6, WDR62, WDR64, WDR7, WDR70,
WDR74, WDR75, WDR76, WDR81, WDR82, WDR83, WDR83OS, WDR89, WDR90, WDR91, WDSUB1, WDTC1, WEE1, WFDC3, WFIKKN1, WHAMM, WHAMMP2, WHAMMP3, WHRN, WIPF1, WIPI1, WIPI2, WNT10A, WNT10B, WNT2B,
WNT7B, WNT9A, WRAP53, WRAP73, WRNIP1, WSB1, WSB2, WSCD1, WTAP, WWC1, WWC3, WWOX, WWP1, WWP2, WWTR1, WWTR1-AS1, XBP1, XIRP1, XIST, XKR4, XKR5, XKR6, XKR7, XKR8, XKR9,
XPA, XPC, XPNPEP1, XPNPEP3, XPO1, XPO4, XPO5, XPO6, XPO7, XPOT, XPR1, XRCC2, XRCC3, XRCC4, XRCC5, XRCC6, XRN1, XRN2, XRRA1, XTBD1, XXYLT1, XYLB, XYLT2, YAE1, YAF2,
YARS1, YARS2, YBEY, YBX1, YBX2, YBX3, YDJC, YEATS2, YEATS4, YIF1A, YIPF2, YIPF3, YIPF6, YJU2, YJU2B, YKT6, YLPM1, YME1L1, YPEL1, YPEL2, YPEL3, YPEL5, YRDC, YTHDC1, YTHDF1,
YTHDF2, YTHDF3, YWHAB, YWHAE, YWHAG, YWHAH, YWHAH-AS1, YWHAQ, YWHAZ, YY1, YY1AP1, ZBBX, ZBED1, ZBED11, ZBED3, ZBED4, ZBED5, ZBED8L, ZBP1, ZBTB1, ZBTB10, ZBTB11, ZBTB12, ZBTB14, ZBTB17,
ZBTB18, ZBTB2, ZBTB20, ZBTB21, ZBTB24, ZBTB25, ZBTB26, ZBTB32, ZBTB34, ZBTB35, ZBTB37, ZBTB4, ZBTB40, ZBTB42, ZBTB43, ZBTB44, ZBTB45, ZBTB47, ZBTB48, ZBTB49, ZBTB5, ZBTB6, ZBTB7A, ZBTB7B, ZC2HC1C,
ZC3H10, ZC3H12A, ZC3H12C, ZC3H12D, ZC3H14, ZC3H15, ZC3H3, ZC3H4, ZC3H6, ZC3H7A, ZC3H7B, ZC3H8, ZC3HAV1, ZC3HAV1L, ZC3HC1, ZCCHC10, ZCCHC14, ZCCHC17, ZCCHC2, ZCCHC24, ZCCHC3, ZCCHC4, ZCCHC7, ZCCHC8, ZCCHC9,
ZCRB1, ZCWPW1, ZDBF2, ZDHHC1, ZDHHC12, ZDHHC13, ZDHHC14, ZDHHC16, ZDHHC17, ZDHHC18, ZDHHC2, ZDHHC20, ZDHHC21, ZDHHC23, ZDHHC24, ZDHHC3, ZDHHC4, ZDHHC5, ZDHHC6, ZDHHC7, ZDHHC8BP, ZDHHC9, ZEB1, ZEB1-AS1, ZER1,
ZFAND1, ZFAND2A, ZFAND2B, ZFAND3, ZFAND4, ZFAND5, ZFAND6, ZFAS1, ZFAT, ZFAT-AS1, ZFC3H1, ZFHX2, ZFP1, ZFP14, ZFP3, ZFP30, ZFP36, ZFP36L1, ZFP36L2, ZFP37, ZFP41, ZFP62, ZFP64, ZFP69, ZFP69B,
ZFP82, ZFP91, ZFP91-CNTF, ZFPL1, ZFR, ZFTA, ZFX, ZFYVE21, ZFYVE26, ZFYVE27, ZFYVE28, ZFYVE9, ZGPAT, ZHX1, ZHX1-C8orf76, ZHX2, ZKSCAN1, ZKSCAN2, ZKSCAN5, ZKSCAN7, ZKSCAN8, ZMAT1, ZMAT3, ZMIZ1, ZMIZ2,
ZMPSTE24, ZMYM2, ZMYM4, ZMYM5, ZMYM6, ZMYND12, ZMYND15, ZMYND19, ZMYND8, ZNF10, ZNF100, ZNF101, ZNF107, ZNF114, ZNF12, ZNF121, ZNF124, ZNF133, ZNF136, ZNF138, ZNF140, ZNF141, ZNF142, ZNF143, ZNF148,
ZNF16, ZNF160, ZNF165, ZNF174, ZNF18, ZNF180, ZNF184, ZNF195, ZNF20, ZNF200, ZNF202, ZNF212, ZNF215, ZNF219, ZNF22, ZNF22-AS1, ZNF225, ZNF23, ZNF235, ZNF236, ZNF248, ZNF25, ZNF250, ZNF251, ZNF252P,
ZNF252P-AS1, ZNF253, ZNF254, ZNF26, ZNF260, ZNF263, ZNF266, ZNF267, ZNF271P, ZNF273, ZNF274, ZNF276, ZNF28, ZNF280B, ZNF280C, ZNF280D, ZNF282, ZNF286A, ZNF286B, ZNF292, ZNF296, ZNF3, ZNF302, ZNF318, ZNF319,
ZNF321P, ZNF324, ZNF324B, ZNF326, ZNF329, ZNF333, ZNF335, ZNF337, ZNF33A, ZNF33B, ZNF34, ZNF341, ZNF346, ZNF354A, ZNF354B, ZNF367, ZNF37A, ZNF382, ZNF384, ZNF391, ZNF394, ZNF395, ZNF396, ZNF397, ZNF398,
ZNF407, ZNF408, ZNF41, ZNF410, ZNF414, ZNF417, ZNF420, ZNF425, ZNF426, ZNF428, ZNF430, ZNF431, ZNF432, ZNF438, ZNF44, ZNF441, ZNF442, ZNF443, ZNF446, ZNF451, ZNF460, ZNF461, ZNF468, ZNF473, ZNF474,
ZNF48, ZNF480, ZNF485, ZNF487, ZNF490, ZNF491, ZNF496, ZNF497, ZNF500, ZNF501, ZNF506, ZNF507, ZNF510, ZNF511, ZNF512B, ZNF513, ZNF516, ZNF517, ZNF518A, ZNF518B, ZNF519, ZNF524, ZNF527, ZNF529, ZNF532,
ZNF543, ZNF544, ZNF546, ZNF554, ZNF555, ZNF557, ZNF561, ZNF564, ZNF566, ZNF567, ZNF568, ZNF569, ZNF57, ZNF570, ZNF571, ZNF573, ZNF574, ZNF575, ZNF576, ZNF580, ZNF581, ZNF582, ZNF583, ZNF584, ZNF587,
ZNF589, ZNF592, ZNF593, ZNF594, ZNF595, ZNF596, ZNF598, ZNF600, ZNF605, ZNF606, ZNF621, ZNF622, ZNF623, ZNF624, ZNF627, ZNF628, ZNF639, ZNF641, ZNF644, ZNF646, ZNF652, ZNF653, ZNF655, ZNF658, ZNF664, ZNF664-FAM101A,
ZNF668, ZNF669, ZNF670, ZNF670-ZNF695, ZNF671, ZNF672, ZNF678, ZNF682, ZNF687, ZNF688, ZNF689, ZNF691, ZNF692, ZNF696, ZNF697, ZNF7, ZNF70, ZNF700, ZNF701, ZNF705A, ZNF705G, ZNF706, ZNF708, ZNF709, ZNF710,
ZNF714, ZNF717, ZNF718, ZNF721, ZNF724, ZNF736, ZNF737, ZNF74, ZNF740, ZNF746, ZNF747, ZNF75A, ZNF76, ZNF761, ZNF764, ZNF765, ZNF767P, ZNF768, ZNF77, ZNF770, ZNF771, ZNF773, ZNF774, ZNF775, ZNF777,
ZNF778, ZNF783, ZNF784, ZNF785, ZNF786, ZNF787, ZNF788P, ZNF789, ZNF791, ZNF799, ZNF8, ZNF800, ZNF805, ZNF808, ZNF815P, ZNF823, ZNF827, ZNF829, ZNF837, ZNF839, ZNF84, ZNF843, ZNF844, ZNF845, ZNF846,
ZNF850, ZNF862, ZNF878, ZNF890P, ZNF91, ZNF92, ZNFX1, ZNG1A, ZNG1B, ZNG1C, ZNG1E, ZNG1F, ZNHIT1, ZNHIT2, ZNHIT3, ZNRD2, ZNRF1, ZNRF2, ZNRF2P1, ZNRF2P2, ZP3, ZPBP, ZPBP2, ZPR1, ZRANB2,
ZRANB3, ZSCAN12, ZSCAN16, ZSCAN2, ZSCAN20, ZSCAN21, ZSCAN22, ZSCAN25, ZSCAN26, ZSCAN29, ZSCAN30, ZSCAN31, ZSCAN32, ZSCAN9, ZSWIM3, ZSWIM4, ZSWIM6, ZSWIM7, ZSWIM8, ZWILCH, ZWINT, ZXDA, ZXDB, ZXDC, ZYG11A,
ZYG11B, ZYX, ZZEF1, ZZZ3
